Organism: Homo sapiens
Source: Enrichr library DisGeNET
Set type: genes associated with a disease
Resource: https://www.disgenet.org

Genes (25):
ACE CAD CD44 ESR1 F2R F3 GP1BA GP5 GP6 HPSE HPSE2 ITGA2 ITGA2B ITGB3 MMP3 MMP9 PLA2G1B PLA2G2A PLA2G6 PLAT REN SERPINE1 TFPI VCAN VWF

Gene list: Coronary Thrombosis
